# Frequent Giardia lamblia infestation

Organism: Homo sapiens
Source: Human Phenotype Ontology gene annotations

Increased susceptibility to Giardia lamblia infection of the intestine, as manifested by a medical history of multiple episodes of Giardia lamblia intestinal infection.

Genes with this phenotype in their diseases (2):
- NFKB2 (nuclear factor kappa B subunit 2): immunodeficiency, common variable, 10 (OMIM:615577, 2/4)
- SEC61A1 (SEC61 translocon subunit alpha 1): immunodeficiency, common variable, 15 (OMIM:620670, 1/11)

Identifier: HP:0005215
Parent terms: is a Recurrent infection of the gastrointestinal tract
